# hsa-miR-4513

Organism: Homo sapiens
Source: Harmonizome dataset TargetScan Predicted Conserved microRNA Targets
Set type: microRNA
Association: target gene-microRNA associations predicted using conserved miRNA seed sequences
Measurement: association by computational motif search

Genes (107):
- CLK4 (CDC like kinase 4)
- CPS1 (carbamoyl-phosphate synthase 1)
- ZNF197 (zinc finger protein 197)
- CAPN6 (calpain 6)
- RBBP5 (RB binding protein 5, histone lysine methyltransferase complex subunit)
- MDH1B (malate dehydrogenase 1B)
- ATXN7L1 (ataxin 7 like 1)
- KAT6B (lysine acetyltransferase 6B)
- NIPBL (NIPBL cohesin loading factor)
- LSM14A (LSM14A mRNA processing body assembly factor)
- GOSR2 (golgi SNAP receptor complex member 2)
- PDZD2 (PDZ domain containing 2)
- TMX3 (thioredoxin related transmembrane protein 3)
- SPIN1 (spindlin 1)
- TXNIP (thioredoxin interacting protein)
- ERMN (ermin)
- CHST7 (carbohydrate sulfotransferase 7)
- PCSK1 (proprotein convertase subtilisin/kexin type 1)
- CD59 (CD59 molecule (CD59 blood group))
- DCUN1D3 (defective in cullin neddylation 1 domain containing 3)
- GYPC (glycophorin C (Gerbich blood group))
- MYL1 (myosin light chain 1)
- SPATS2L (spermatogenesis associated serine rich 2 like)
- PARD3B (par-3 family cell polarity regulator beta)
- SMARCAD1 (SNF2 related chromatin remodeling ATPase with DExD box 1)
- NKX2-1 (NK2 homeobox 1)
- MAP1B (microtubule associated protein 1B)
- CCDC71L (coiled-coil domain containing 71 like)
- CDK13 (cyclin dependent kinase 13)
- AHSA2P (activator of HSP90 ATPase homolog 2, pseudogene)
- FBXW7 (F-box and WD repeat domain containing 7)
- BNC2 (basonuclin zinc finger protein 2)
- HNRNPA2B1 (heterogeneous nuclear ribonucleoprotein A2/B1)
- CSNK2A1 (casein kinase 2 alpha 1)
- DTX3 (deltex E3 ubiquitin ligase 3)
- AP3M2 (adaptor related protein complex 3 subunit mu 2)
- TIA1 (TIA1 cytotoxic granule associated RNA binding protein)
- SAMD12 (sterile alpha motif domain containing 12)
- SOX13 (SRY-box transcription factor 13)
- SLC25A5 (solute carrier family 25 member 5)
- ATP1B1 (ATPase Na+/K+ transporting subunit beta 1)
- CDIP1 (cell death inducing p53 target 1)
- PNO1 (partner of NOB1 homolog)
- RFXAP (regulatory factor X associated protein)
- ZSCAN31 (zinc finger and SCAN domain containing 31)
- FZD3 (frizzled class receptor 3)
- NCOA1 (nuclear receptor coactivator 1)
- MON2 (MON2 regulator of endosome-to-Golgi trafficking)
- MBNL1 (muscleblind like splicing regulator 1)
- FGD1 (FYVE, RhoGEF and PH domain containing 1)
- SP3 (Sp3 transcription factor)
- ESPN (espin)
- SELENOH (selenoprotein H)
- VTI1A (vesicle transport through interaction with t-SNAREs 1A)
- MED12L (mediator complex subunit 12L)
- VANGL2 (VANGL planar cell polarity protein 2)
- NFYA (nuclear transcription factor Y subunit alpha)
- NEGR1 (neuronal growth regulator 1)
- FAM169A (family with sequence similarity 169 member A)
- DNAJC3 (DnaJ heat shock protein family (Hsp40) member C3)
- CEP85L (centrosomal protein 85L)
- SMIM21 (small integral membrane protein 21)
- KCNK3 (potassium two pore domain channel subfamily K member 3)
- EFNA5 (ephrin A5)
- AGFG2 (ArfGAP with FG repeats 2)
- ANGPTL4 (angiopoietin like 4)
- PPP2R2A (protein phosphatase 2 regulatory subunit Balpha)
- EDEM3 (ER degradation enhancing alpha-mannosidase like protein 3)
- LARP1B (La ribonucleoprotein 1B)
- RAB11A (RAB11A, member RAS oncogene family)
- ANTXR2 (ANTXR cell adhesion molecule 2)
- ATP2A2 (ATPase sarcoplasmic/endoplasmic reticulum Ca2+ transporting 2)
- LUC7L3 (LUC7 like 3 pre-mRNA splicing factor)
- MAP4K4 (mitogen-activated protein kinase kinase kinase kinase 4)
- PDCD7 (programmed cell death 7)
- MLXIP (MLX interacting protein)
- SCAMP1 (secretory carrier membrane protein 1)
- ST8SIA4 (ST8 alpha-N-acetyl-neuraminide alpha-2,8-sialyltransferase 4)
- RHBDD1 (rhomboid domain containing 1)
- GABPA (GA binding protein transcription factor subunit alpha)
- PTGR3 (prostaglandin reductase 3)
- PCLO (piccolo presynaptic cytomatrix protein)
- NFASC (neurofascin)
- MTMR3 (myotubularin related protein 3)
- GPR180 (G protein-coupled receptor 180)
- HYCC2 (hyccin PI4KA lipid kinase complex subunit 2)
- MLLT6 (MLLT6, PHD finger containing)
- TTC28 (tetratricopeptide repeat domain 28)
- TET3 (tet methylcytosine dioxygenase 3)
- PAIP2B (poly(A) binding protein interacting protein 2B)
- TTC39C (tetratricopeptide repeat domain 39C)
- CADM2 (cell adhesion molecule 2)
- FOXP2 (forkhead box P2)
- NPAS3 (neuronal PAS domain protein 3)
- NFIA (nuclear factor I A)
- WDTC1 (WD and tetratricopeptide repeats 1)
- LGALS8 (galectin 8)
- MCTP2 (multiple C2 and transmembrane domain containing 2)
- FBXO33 (F-box protein 33)
- KIF1B (kinesin family member 1B)
- BEND4 (BEN domain containing 4)
- VGLL3 (vestigial like family member 3)
- ATF7 (activating transcription factor 7)
- GATC (glutamyl-tRNA amidotransferase subunit C)
- RAB3B (RAB3B, member RAS oncogene family)
- HPCAL4 (hippocalcin like 4)
- PAX6 (paired box 6)

Link: http://www.targetscan.org/cgi-bin/targetscan/vert_70/targetscan.cgi?mirg=hsa-miR-4513
